XBP1 (X-box binding protein 1)
Homo sapiens, ChEA3 tissue library, heart

Content: genes co-expressed with the factor in samples of this tissue

Co-expressed genes (300):
JOSD1, C8orf76, MRPL18, ATF4, ABCF2, SARS1, ETF1, TMEM165, ZDHHC5, JDP2, ALG2, YIPF1, STX5, GPAT4, CEBPG, TRAPPC3, DERL2, PNO1, RPN1, GOLPH3, CRK, SYS1, SYVN1, SIRT7, FTSJ1,
RBM22, NAIF1, TNFRSF1A, TXNDC11, CNIH1, UBAP1, TATDN2, SCAMP2, ARFIP2, GMPPB, SSU72, SRXN1, UNC50, AZI2, TMED10, TFIP11, NADK, TMEM185B, RNF114, TMEM115, RELA, RER1, AAR2, PTTG1IP, KDSR,
GLTP, TBC1D20, PEF1, RABGEF1, GOSR2, EIF2S1, BFAR, MED26, M6PR, TNIP2, ZNF783, TRMT61A, OSER1, SRPRA, NXT1, ZDHHC16, UBE2Z, MED10, STT3A, ZNF263, BSDC1, BUD31, PPP2CB, TMEM43, PSMG2,
PLEKHO2, HSBP1L1, WTAP, MTCH1, EIF3I, ARF6, LMAN2, DRG2, TMEM230, TMED2, GMPPA, SERTAD1, RNF41, SLC71A1, NDEL1, CDV3, RHEB, DCTD, JAGN1, CHMP7, SEC22C, YARS1, B4GALT3, RIC8A, KATNA1,
PDCD2, SARAF, RASA3, MKRN2, GALNS, TMBIM6, PXDC1, EIF5, ERP44, TPD52L2, SRPRB, LATS2, SFT2D1, HARS1, GRB2, ARPC3, CAMKK2, ALG12, SPATA2, TMX2, RNF216P1, PISD, NUMBL, TPRA1, CEBPB,
SLC61A1, DDX27, DCUN1D5, AUP1, AAGAB, SBNO2, TSPAN31, TM9SF1, RETREG2, WDR46, KLHL18, DNAJB9, SDF4, DNAJB11, RPN2, CCNY, CACYBP, CLPTM1L, MBD1, TMEM250, PSMA1, WDR45B, C1orf174, TRAF3, MAPKAP1,
CANT1, DNAJC3, VPS26B, YIF1A, TADA3, SMIM3, DDOST, ATG16L1, SLC35C1, CCM2, C2orf42, PSMB5, DEGS1, RAB5A, SURF4, ARPC4, ZBTB2, STAT6, ANAPC5, MRPL49, CC2D1B, RBCK1, MCL1, DNAJC14, NOL6,
PPP1R8, SGPP1, LRP11, PI4K2A, PRDX6, TMEM216, ATP6V1H, GOLT1B, URI1, OGFOD1, NOP2, YME1L1, YWHAH, RNF121, SEC11C, HMGXB3, SPART, BNIP1, HDLBP, KMT5A, PIGW, DDX49, ORMDL1, SSR2, CNEP1R1,
SCARB2, TRIM26, QSOX2, PDIA6, CYB561D1, POLG, IL10RB, AVEN, BCAP31, FBXO7, FICD, RRP36, BLOC1S3, YWHAG, COMMD5, CYREN, TM9SF2, BRMS1, RNF11, KRCC1, ATP6V1B2, ZNF317, ATP6V1G1, PEPD, SLC35F6,
MBTPS1, EI24, NRBF2, PDIA3, ZFYVE1, ASNSD1, EMC7, TRNP1, PIP4P1, MOGS, RMDN3, AP3S1, SLC46A1, LAPTM4A, SEC13, UBAC2, BYSL, CDKN1A, SLC39A1, TFE3, ELL, NCBP2, REXO4, RNF145, RYK,
OSTF1, YKT6, WSB2, STARD3NL, NIPA2, DAD1, RNF139, STT3B, CLSTN1, ABCA17P, GFPT2, LRRC59, NSUN2, TMEM214, COPRS, FRMD8, TRIAP1, ROM1, SDAD1, UBIAD1, AKT1S1, AIDA, ATP6V0B, TMEM243, TMEM150A,
TBL2, NFKB2, TIMM10B, STRAP, PLOD3, SDF2, STX2, TCTN3, HYOU1, CWC25, ALG3, TOR1A, P4HA2, IPPK, TM9SF4, MFF, FDX2, SNX33, BID, TBCC, SF3B6, DPAGT1, TRMO, DHX16, SLC71A2
